Organism: Homo sapiens
Source: Harmonizome dataset COSMIC Cell Line Gene CNV Profiles
Set type: cell line
Association: gene-cell line associations by copy number variation of gene across cell lines
Measurement: copy number variation by microarray

Low copy number (5):
UBXN8 GSR PPP2CB OR52N5 OR52N1

Gene list: KMRC-20
cell line derived from kidney (Cancer Cell Line Encyclopedia)
